Gene list: PMC3108097__F1
Species: Homo sapiens
Database: Harmonizome dataset PFOCR Pathway Figure Associations 2023
Description: Iron Homeostasis and the Inflammatory Response (Pathway Figure Optical Character Recognition, )
Study: PMC3108097
Link: https://pfocr.wikipathways.org/figures/PMC3108097__F1.html
Set type: pathway

Genes (7):
EBP, GDF15, HFE, TF, TFR2, TWSG1, XBP1
